Gene set: KRT73
Species: Homo sapiens
Database: Harmonizome dataset Pathway Commons Protein-Protein Interactions
Description: keratin 73, type II. Keratins are intermediate filament proteins responsible for the structural integrity of epithelial cells and are subdivided into epithelial keratins and hair keratins. This gene encodes a protein that is expressed in the inner root sheath of hair follicles. The type II keratins are clustered in a region of chromosome 12q13.[provided by RefSeq, Jun 2009] (NCBI Entrez Gene Database, 319101)
Link: http://www.ncbi.nlm.nih.gov/gene/319101
Set type: interacting protein
Association: protein-protein associations from low-throughput or high-throughput protein-protein interaction data
Measurement: association by data aggregation

Genes (413):
AAK1, ABHD10, ACOT8, ACOX1, ACTL6A, ACTN4, AGRN, AHNAK, AIMP1, AIMP2, ALB, ALDH3A2, ALYREF, ANXA1, ANXA2, AP2A1, AP2M1, APOB, ARG1, ASPH, ATP5F1A, AURKA, AURKB, AZI2, BCAP31,
BLOC1S5, BMP2K, CAD, CALCOCO2, CAMK2D, CAMK2G, CAMKK2, CAT, CCNT1, CCT2, CCT3, CCT6A, CCT7, CDC37, CDC45, CDC5L, CDK3, CEP78, CHEK1, CKAP4, CLPB, CLTC, COL8A1, COPA, COPB1,
COPB2, COX11, CRK, CRNN, CSE1L, CSNK2A1, CTNND1, DARS1, DCD, DDR1, DDX21, DDX5, DHX15, DHX9, DIP2B, DLAT, DLST, DNAJC10, DSC1, DSG1, DSP, DST, DYNC1H1, DYNC1I2, DYNC1LI1,
DYNC1LI2, DYNLL1, EEA1, EEF1D, EEF1G, EFTUD2, EGFR, EIF3A, EIF3B, EIF3C, EIF3E, EIF3F, EIF3I, EIF3L, ELAVL1, EMILIN3, ENPP1, EPDR1, EPPK1, EPRS1, EPS15, EXOSC10, FER, FLG2, FLNB,
GAK, GANAB, GAPDH, GCN1, GEMIN5, GLG1, GNL3, GOLGA2, GOLGB1, GPC4, GPRC5A, GRB2, GSK3A, GSK3B, GTF2I, GTF3C1, GTF3C3, H1-1, H4C6, HACD3, HADHA, HADHB, HDAC1, HDAC6, HEBP1,
HLA-H, HNRNPA1, HNRNPA2B1, HNRNPA3, HNRNPAB, HNRNPC, HNRNPD, HNRNPDL, HNRNPF, HNRNPH1, HNRNPK, HNRNPL, HNRNPM, HNRNPR, HNRNPU, HNRNPUL1, HNRNPUL2, HRNR, HSD17B4, HSP90AA1, HSP90AB1, HSPA1B, HSPA5, HSPA8, HTATSF1,
IARS1, IDS, IKBKE, ILF2, ILF3, INA, INPPL1, IPO7, IQGAP1, ITGB4, JUP, KARS1, KEAP1, KLB, KRT1, KRT10, KRT13, KRT14, KRT15, KRT16, KRT17, KRT18, KRT19, KRT2, KRT4,
KRT5, KRT6A, KRT6B, KRT7, KRT77, KRT8, KRT80, KRT9, KTN1, LAGE3, LARP1, LARS1, LGALS3BP, LLGL1, LMNA, MAP3K11, MAPK14, MAPK8, MARK1, MARK2, MARK3, MARK4, MATR3, MELK, MET,
MICU1, MICU2, MRE11, MRPL38, MRPS9, MTREX, MVP, MYBBP1A, MYH9, NAP1L1, NAT10, NBR1, NDUFA5, NDUFS2, NEFM, NIP7, NIPSNAP1, NIPSNAP2, NONO, NOP2, NPM1, NQO2, NSUN2, NSUN4, NUCLEOLIN,
NUMA1, OSBPL8, PABPC1, PABPC4, PARS2, PDHB, PDPK1, PFKP, PIM1, PKM, PKN1, PKN2, PLEC, PRDX1, PRKAA1, PRKAA2, PRKAB1, PRKAB2, PRKAG1, PRKAG2, PRKCA, PRKCD, PRKCI, PRKDC, PRMT1,
PRPF19, PRPF4, PRPF6, PRPF8, PSMA2, PSMA6, PSMA7, PSMC1, PSMC2, PSMC3, PSMC4, PSMC5, PSMC6, PSMD1, PSMD12, PSMD2, PSMD3, PTBP1, PUF60, QARS, RACK1, RAD50, RAD54L2, RANBP2, RANGAP1,
RARS1, RBBP7, RBMX, RPL10, RPL10A, RPL11, RPL12, RPL13, RPL13A, RPL14, RPL15, RPL17, RPL18, RPL18A, RPL19, RPL23, RPL23A, RPL24, RPL27, RPL3, RPL30, RPL31, RPL4, RPL5, RPL7,
RPL7A, RPL8, RPLP0, RPN1, RPN2, RPS10, RPS11, RPS12, RPS13, RPS14, RPS15A, RPS16, RPS18, RPS19, RPS2, RPS20, RPS23, RPS24, RPS25, RPS26, RPS27, RPS28, RPS3, RPS3A, RPS4X,
RPS5, RPS6, RPS6KA1, RPS6KA3, RPS6KA4, RPS6KA6, RPS7, RPS8, RPS9, RPSA, RRBP1, RUVBL1, RUVBL2, SACK1H, SARS2, SAV1, SERBP1, SERPINB12, SF3A1, SF3B1, SF3B2, SF3B3, SF3B4, SFPQ, SIK2,
SIK3, SMARCA4, SMC2, SMC4, SNRNP200, SNRNP40, SNRPA1, SNRPB2, SNRPD2, SNRPD3, SNRPE, SPR, SPTAN1, SPTBN1, SQSTM1, SRP14, STK10, STK3, STK33, STK4, SUB1, SURF4, SYK, SYNCRIP, TANK,
TBK1, TCEAL2, THOC2, TMEM160, TMLHE, TMX1, TNIK, TNK1, TNK2, TNPO1, TP53BP1, TPR, TRIM28, TRMT61B, TTN, TUBA1B, TUBA1C, TUBA4A, TUBB, TUBB3, TUBB4B, TWNK, UBA52, UBASH3B, UBC,
UCHL5, ULK3, UPF1, UTRN, VIM, XPO1, XRCC6, XRN2, YBX1, YME1L1, YWHAG, YWHAZ, ZNF326
